# PMC10361959-41419 2023 5985 MOESM1 ESM.pdf-773-ZNF85 ZNF85

Organism: Homo sapiens
Source: Enrichr library Rummagene transcription factors
Set type: gene sets mined from supplementary tables of open-access papers
Resource: https://rummagene.com/

Genes (9):
- ACP7 (acid phosphatase 7, tartrate resistant (putative))
- ARHGAP33 (Rho GTPase activating protein 33)
- CEACAM21 (CEA cell adhesion molecule 21)
- EPHX3 (epoxide hydrolase 3)
- FAM32A (family with sequence similarity 32 member A)
- ODAD1 (outer dynein arm docking complex subunit 1)
- PAK4 (p21 (RAC1) activated kinase 4)
- SULT2B1 (sulfotransferase family 2B member 1)
- SYCN (syncollin)

Study: PMC10361959
